Organism: Dictyostelium discoideum
Source: Gene Ontology annotations
Aspect: biological process
Evidence codes: IEA electronic annotation

Genes annotated directly: involved in, IEA (102):
DDB_G0270950, DDB_G0279055, DDB_G0291958, DDB_G0270464, DDB_G0285841, DDB_G0276387, DDB_G0270852, DDB_G0293350, DDB_G0289805, DDB_G0282753, DDB_G0269098, DDB_G0285835, DDB_G0281455, DDB_G0289107, DDB_G0272290, DDB_G0294346, DDB_G0267780, DDB_G0271452, DDB_G0285325, DDB_G0281491, DDB_G0274753, DDB_G0292260, DDB_G0294180, DDB_G0279127, DDB_G0280031,
DDB_G0267210, DDB_G0285089, DDB_G0286823, DDB_G0281941, DDB_G0291940, DDB_G0275221, DDB_G0273761, DDB_G0270792, DDB_G0276197, DDB_G0282797, nola4, DDB_G0267362, DDB_G0270458, DDB_G0268508, DDB_G0285305, DDB_G0294338, DDB_G0291620, DDB_G0270886, DDB_G0292338, DDB_G0268944, DDB_G0294236, DDB_G0267356, DDB_G0280521, DDB_G0270954, DDB_G0273327,
DDB_G0267338, DDB_G0276983, DDB_G0286547, DDB_G0281535, DDB_G0277711, DDB_G0269266, DDB_G0293490, DDB_G0281297, DDB_G0268580, DDB_G0267304, DDB_G0274837, DDB_G0276171, DDB_G0292060, DDB_G0285317, DDB_G0293818, DDB_G0275943, DDB_G0291878, DDB_G0292372, DDB_G0270770, DDB_G0277521, DDB_G0267366, DDB_G0276313, DDB_G0267342, DDB_G0279691, DDB_G0268524,
DDB_G0267326, DDB_G0270860, DDB_G0269036, DDB_G0267212, DDB_G0292796, DDB_G0291964, DDB_G0268608, DDB_G0293152, DDB_G0273345, DDB_G0277365, DDB_G0291884, DDB_G0294320, DDB_G0273879, DDB_G0280011, DDB_G0272400, DDB_G0293630, DDB_G0276981, DDB_G0279389, DDB_G0271018, DDB_G0291223, DDB_G0270650, DDB_G0292452, DDB_G0269056, DDB_G0268340, DDB_G0293964,
DDB_G0293764, DDB_G0267240

Further genes annotated to more specific terms (4):
DDB_G0293918 nola1 rad50 rfa1

GO term: RNA-templated DNA biosynthetic process
A DNA biosynthetic process that uses RNA as a template for RNA-dependent DNA polymerases (e.g. reverse transcriptase) that synthesize the new strand.
Identifier: GO:0006278
Synonyms: RNA-dependent DNA biosynthetic process
Parent terms: is a DNA biosynthetic process
Child terms with annotated genes: telomere maintenance via telomerase (4)
